Gene set: GOBP_MOLTING_CYCLE_PROCESS
Species: Homo sapiens
Database: MSigDB 2026.2.Hs, GO biological process
Description: molting cycle process
Exact source: GO:0022404

Members (44):
ALX4, APCDD1, ATP7A, BCL2, CDH3, CTNNB1, DLX3, DSC1, FERMT1, FGFR2, FOXE1, FOXI3, FOXN1, FST, FUZ, FZD3, GAL, GLI2, GNAS, HDAC1, HDAC2, HPSE, INHBA, KRT17, KRT25,
KRT27, KRT28, KRT71, KRT84, NSUN2, NUMA1, PDGFA, PKP3, PLA2G10, RHBDF2, SOX18, SOX9, SPINK5, TGFB2, TGM3, TNF, TRADD, WNT10A, WNT5A
